UDP-glucuronate biosynthetic process
Homo sapiens, Gene Ontology annotations

The chemical reactions and pathways resulting in the formation of UDP-glucuronate, a substance composed of glucuronic acid in glycosidic linkage with uridine diphosphate.

Identifier: GO:0006065
Synonyms: UDP-glucuronate anabolism; UDP-glucuronate biosynthesis; UDP-glucuronate formation; UDP-glucuronate synthesis
Parent terms: is a nucleotide-sugar biosynthetic process; is a carboxylic acid biosynthetic process; is a UDP-glucuronate metabolic process
Aspect: biological process
Evidence codes: IDA direct assay; IEA electronic annotation

Genes annotated directly (1):
- UGDH (UDP-glucose 6-dehydrogenase): involved in, IDA PMID:27966912; IEA
